GO term: alpha-2C adrenergic receptor binding
Species: Macaca mulatta
Database: Gene Ontology annotations
Description: Binding to an alpha-2C adrenergic receptor.
Identifier: GO:0031696
Parent terms: is a adrenergic receptor binding
Aspect: molecular function
Evidence codes: IEA electronic annotation

Genes annotated directly (2):
- ADRA2A (adrenoceptor alpha 2A): enables, IEA
- APLP1 (amyloid beta precursor like protein 1): enables, IEA
